Organism: Sus scrofa
Source: Gene Ontology annotations
Aspect: biological process
Evidence codes: IEA electronic annotation

Genes annotated directly (3):
- PXDN (peroxidasin): involved in, IEA
- EPX (eosinophil peroxidase): involved in, IEA
- LPO (lactoperoxidase): involved in, IEA

GO term: thiocyanate metabolic process
The chemical reactions and pathways involving thiocyanate, the anion of thiocyanic acid, a toxic cyanide derivative commonly formed as a by-product in the production of gas for fuel, coke, and substances for chemical industries.
Identifier: GO:0018969
Synonyms: thiocyanate metabolism; thiocyanic acid metabolic process; thiocyanic acid metabolism
Parent terms: is a sulfur compound metabolic process
